oligosaccharide metabolic process
Danio rerio, Gene Ontology annotations

The chemical reactions and pathways involving oligosaccharides, molecules with between two and (about) 20 monosaccharide residues connected by glycosidic linkages.

Identifier: GO:0009311
Synonyms: oligosaccharide metabolism
Parent terms: is a carbohydrate metabolic process
Child terms with annotated genes: disaccharide metabolic process (2); oligosaccharide biosynthetic process (2); oligosaccharide catabolic process (4)
Aspect: biological process
Evidence codes: IBA biological aspect of ancestor

Genes annotated directly: involved in, IBA (8):
gla, naga, st6galnac5a, st6galnac5b, st8sia1, st8sia5, st8sia6, st8sia7.1

Further genes annotated to more specific terms (6):
- st6galnac1.1 (ST6 (alpha-N-acetyl-neuraminyl-2,3-beta-galactosyl-1,3)-N-acetylgalactosaminide alpha-2,6-sialyltransferase 1, tandem duplicate 1)
- man2c1 (mannosidase, alpha, class 2C, member 1)
- si:ch73-91k6.2 (si:ch73-91k6.2)
- lct (lactase)
- treh (trehalase (brush-border membrane glycoprotein))
- neu3.5 (sialidase 3 (membrane sialidase), tandem duplicate 5)
